Disease: Muckle-Wells Syndrome
Species: Homo sapiens
Database: DisGeNET, all sources
UMLS: C0268390
Class: Disease or Syndrome

Score 0.3 or more (5):
NLRP3 ZEB2 MME PLCG2 NLRC4

Score 0.1 to 0.3 (1):
IL1B

Score below 0.1, mostly text-mined (28):
- IL1A (interleukin 1 alpha)
- CASP1 (caspase 1)
- MEFV (MEFV innate immunity regulator, pyrin)
- TNF (tumor necrosis factor)
- ATN1 (atrophin 1)
- TNFRSF1A (TNF receptor superfamily member 1A)
- GEMIN2 (gem nuclear organelle associated protein 2)
- SCAF11 (SR-related CTD associated factor 11)
- NHERF2 (NHERF family PDZ scaffold protein 2)
- BTK (Bruton tyrosine kinase)
- CRK (CRK proto-oncogene, adaptor protein)
- CRP (C-reactive protein)
- MAPK14 (mitogen-activated protein kinase 14)
- IL1RN (interleukin 1 receptor antagonist)
- IL18 (interleukin 18)
- NT5E (5'-nucleotidase ecto)
- MAPK1 (mitogen-activated protein kinase 1)
- RET (ret proto-oncogene)
- AIMP2 (aminoacyl tRNA synthetase complex interacting multifunctional protein 2)
- IL18R1 (interleukin 18 receptor 1)
- GRAP2 (GRB2 related adaptor protein 2)
- EBI3 (Epstein-Barr virus induced 3)
- AHSA1 (activator of HSP90 ATPase activity 1)
- RNF19A (ring finger protein 19A, RBR E3 ubiquitin protein ligase)
- POLDIP2 (DNA polymerase delta interacting protein 2)
- ADA2 (adenosine deaminase 2)
- NOD2 (nucleotide binding oligomerization domain containing 2)
- NLRP12 (NLR family pyrin domain containing 12)
